Relations of Homo sapiens PCDHGA6 in curated interaction databases, through Pathway Commons

PCDHGA6 interacts with B4GALNT1 (BioGRID) [PMID 33961781]; CBX6 (BioGRID) [PMID 33961781]; DCHS1 (BioGRID) [PMID 33961781]; EPHB4 (BioGRID) [PMID 33961781]; GDF9 (BioGRID) [PMID 33961781]; GOSR1 (BioGRID) [PMID 33961781]; ITFG1 (BioGRID) [PMID 33961781]; KLHL20 (BioGRID) [PMID 33961781]; LTBP1 (BioGRID) [PMID 33961781]; NMRAL1 (BioGRID) [PMID 31796584]; PCDHA9 (BioGRID) [PMID 33961781]; PCDHGA4 (BioGRID) [PMID 33961781]; PCDHGA5 (BioGRID) [PMID 33961781]; PCDHGA7 (BioGRID) [PMID 33961781]; PCDHGB2 (BioGRID) [PMID 33961781]; PCDHGC3 (BioGRID) [PMID 33961781]; PTPRD (BioGRID) [PMID 33961781]; RPL23 (BioGRID) [PMID 33961781]; RUVBL1 (BioGRID) [PMID 33961781]; RYK (BioGRID) [PMID 33961781]; TMEM200A (BioGRID) [PMID 33961781].